Organism: Xenopus laevis
Source: Gene Ontology annotations
Aspect: biological process
Evidence codes: IEA electronic annotation

Genes annotated directly: acts upstream of or within, IEA (5):
agrn.S, fchsd1.S, hip1.S, hip1r.L, hip1r.S

Further genes annotated to more specific terms (131):
- abca1.S (ATP binding cassette subfamily A member 1 S homeolog)
- abca4.L (ATP binding cassette subfamily A member 4 L homeolog)
- agk.S (acylglycerol kinase S homeolog)
- ankle2.L (ankyrin repeat and LEM domain containing 2 L homeolog)
- apoo.L (apolipoprotein O L homeolog)
- apool.L (apolipoprotein O-like L homeolog)
- arv1.L (ARV1 homolog, fatty acid homeostasis modulator L homeolog)
- arv1.S (ARV1 homolog, fatty acid homeostasis modulator S homeolog)
- atl2.L (atlastin GTPase 2 L homeolog)
- atl2.S (atlastin GTPase 2 S homeolog)
- atl3.L (atlastin GTPase 3 L homeolog)
- atp13a2.L (ATPase cation transporting 13A2 L homeolog)
- atr.L (ATR serine/threonine kinase L homeolog)
- aurkb.L (aurora kinase B L homeolog)
- aurkb.S (aurora kinase B S homeolog)
- azin2.S (antizyme inhibitor 2 S homeolog)
- bag6.L (BAG cochaperone 6 L homeolog)
- bag6.S (BAG cochaperone 6 S homeolog)
- baiap2.L (BAI1-associated protein 2 L homeolog)
- baiap2l1.L (BAI1 associated protein 2 like 1 L homeolog)
- baiap2l1.S (BAI1 associated protein 2 like 1 S homeolog)
- baiap2l2.S (BAI1 associated protein 2 like 2 S homeolog)
- bltp3b.L (bridge-like lipid transfer protein family member 3B L homeolog)
- cav1.L (caveolin 1 L homeolog)
- cav1.S (caveolin 1 S homeolog)
- cav2.L (caveolin 2 L homeolog)
- cav2.S (caveolin 2 S homeolog)
- cav3.2.L (caveolin 3, gene 2 L homeolog)
- cav3.2.S (caveolin 3, gene 2 S homeolog)
- cav3.L (caveolin 3, gene 1 L homeolog)
- ccdc47.S (coiled-coil domain containing 47 S homeolog)
- chchd6.L (coiled-coil-helix-coiled-coil-helix domain containing 6 L homeolog)
- chchd6.S (coiled-coil-helix-coiled-coil-helix domain containing 6 S homeolog)
- chmp2a.L (charged multivesicular body protein 2A L homeolog)
- chmp4b.L (charged multivesicular body protein 4B L homeolog)
- chmp4c.L (charged multivesicular body protein 4C L homeolog)
- chmp7.L (charged multivesicular body protein 7 L homeolog)
- cibar1.L (CBY1 interacting BAR domain containing 1 L homeolog)
- cibar1.S (CBY1 interacting BAR domain containing 1 S homeolog)
- cox18.L (cytochrome c oxidase assembly factor COX18r L homeolog)
- cptp.L (ceramide-1-phosphate transfer protein L homeolog)
- ctdnep1.L (CTD nuclear envelope phosphatase 1 L homeolog)
- cul3.L (cullin 3 L homeolog)
- cul3.S (cullin 3 S homeolog)
- dnajc11.L (DnaJ heat shock protein family (Hsp40) member C11 L homeolog)
- emc1.L
- emc10.L
- emc2.L
- emc2.S
- emc4.L
- emc6.S
- get1.L (guided entry of tail-anchored proteins factor 1 L homeolog)
- get1.S (guided entry of tail-anchored proteins factor 1 S homeolog)
- get3.L (guided entry of tail-anchored proteins factor 3, ATPase L homeolog)
- get3.S (guided entry of tail-anchored proteins factor 3, ATPase S homeolog)
- get4.L (golgi to ER traffic protein 4 L homeolog)
- get4.S (golgi to ER traffic protein 4 S homeolog)
- gltp.L (glycolipid transfer protein L homeolog)
- gltp.S (glycolipid transfer protein S homeolog)
- gltpd2.L (glycolipid transfer protein domain containing 2 L homeolog)
- gltpd2.S (glycolipid transfer protein domain containing 2 S homeolog)
- hace1.L (HECT domain and ankyrin repeat containing E3 ubiquitin protein ligase 1 L homeolog)
- klhl12.L (kelch like family member 12 L homeolog)
- lmna.L (lamin A/C L homeolog)
- mmgt1.L
- mmgt1.S
- mtmr3.L (myotubularin related protein 3 homeolog L)
- mtmr3.S (myotubularin related protein 3 homeolog S)
- mtmr4.L (myotubularin related protein 4 L homeolog)
- mtmr4.S (myotubularin related protein 4 S homeolog)
- mtss1.2.L (metastasis suppressor 1, gene 2 L homeolog)
- mtss1.2.S (metastasis suppressor 1, gene 2 S homeolog)
- mtss1.L (metastasis suppressor 1, gene 1 L homeolog)
- mtss1.S (metastasis suppressor 1, gene 1 S homeolog)
- mtss2.L (MTSS I-BAR domain containing 2 L homeolog)
- mtss2.S (MTSS I-BAR domain containing 2 S homeolog)
- nme3.L (NME/NM23 nucleoside diphosphate kinase 3 L homeolog)
- nme3.S (NME/NM23 nucleoside diphosphate kinase 3 S homeolog)
- nomo3.L (NODAL modulator 3 L homeolog)
- pacsin1.S (protein kinase C and casein kinase substrate in neurons 1 S homeolog)
- pacsin2.S (protein kinase C and casein kinase substrate in neurons 2 S homeolog)
- pef1.L (penta-EF-hand domain containing 1 L homeolog)
- pikfyve.L (phosphoinositide kinase, FYVE finger containing L homeolog)
- plekha8.L (pleckstrin homology domain containing A8 L homeolog)
- plk1.S (polo like kinase 1 S homeolog)
- plscr1.L (phospholipid scramblase 1 L homeolog)
- plscr2.S (phospholipid scramblase 2 S homeolog)
- plscr3.L (phospholipid scramblase 3 L homeolog)
- plscr4.L (phospholipid scramblase 4 L homeolog)
- ppp1cc.L (protein phosphatase 1, catalytic subunit, gamma isozyme L homeolog)
- ppp1cc.S (protein phosphatase 1, catalytic subunit, gamma isozyme S homeolog)
- reep3.L (receptor accessory protein 3 L homeolog)
- reep3.S (receptor accessory protein 3 S homeolog)
- reep4.S (receptor accessory protein 4 S homeolog)
- rilpl1.L (Rab interacting lysosomal protein-like 1 L homeolog)
- rilpl2.L (Rab interacting lysosomal protein like 2 L homeolog)
- samm50.L (SAMM50 sorting and assembly machinery component L homeolog)
- samm50.S (SAMM50 sorting and assembly machinery component S homeolog)
- scap.S (SREBF chaperone S homeolog)
- sclt1.L (sodium channel and clathrin linker 1 L homeolog)
- sclt1.S (sodium channel and clathrin linker 1 S homeolog)
- sec23a.L (Sec23 homolog A, COPII coat complex component L homeolog)
- sec23a.S (Sec23 homolog A, COPII coat complex component S homeolog)
- sec23b.L (Sec23 homolog B, COPII coat complex component L homeolog)
- slc25a46.L (solute carrier family 25 member 46 L homeolog)
- slc25a46.S (solute carrier family 25 member 46 S homeolog)
- snx33.S (sorting nexin 33 S homeolog)
- spast.S (spastin S homeolog)
- stx3.L (syntaxin 3 L homeolog)
- syt7.L (synaptotagmin 7 L homeolog)
- tfg.L (trafficking from ER to golgi regulator L homeolog)
- tfg.S (trafficking from ER to golgi regulator S homeolog)
- timm10.L
- timm10.S
- timm22.S
- timm9.L
- tmem147.S (transmembrane protein 147 S homeolog)
- trim72.L (tripartite motif containing 72, E3 ubiquitin protein ligase L homeolog)
- ubl4a.S (ubiquitin like 4A S homeolog)
- uqcc3.L (ubiquinol-cytochrome c reductase complex assembly factor 3 L homeolog)
- uso1.L (USO1 vesicle transport factor L homeolog)
- uso1.S (USO1 vesicle transport factor S homeolog)
- vamp2.L
- vamp7.L
- vamp7.S
- vps41.S (VPS41, HOPS complex subunit S homeolog)
- vti1a.S (vesicle transport through interaction with t-SNAREs 1A S homeolog)
- wdr83os.L (WD repeat domain 83 opposite strand L homeolog)
- XB5922676.S (provisional ortholog of caveolin 3 S homeolog)
- XB5932841.L (provisional ortholog of caveolin 2 L homeolog)
- XB5932841.S (provisional ortholog of caveolin 2 S homeolog)

GO term: membrane organization
A process which results in the assembly, arrangement of constituent parts, or disassembly of a membrane. A membrane is a double layer of lipid molecules that encloses all cells, and, in eukaryotes, many organelles; may be a single or double lipid bilayer; also includes associated proteins.
Identifier: GO:0061024
Synonyms: cellular membrane organisation; cellular membrane organization; membrane organisation
Parent terms: is a cellular component organization
Child terms with annotated genes: vesicle budding from membrane (10); nuclear envelope organization (13); mitochondrial membrane organization (17); plasma membrane organization (31); membrane invagination (4); membrane disassembly (1); membrane raft organization (11); protein transport within lipid bilayer (2); neuronal ion channel clustering (2); protein insertion into membrane (22); membrane fusion (12); midbody abscission (7); membrane assembly (21); nuclear membrane organization (11); membrane fission (4); endoplasmic reticulum membrane organization (3); regulation of membrane lipid distribution (8); trans-Golgi network membrane organization (1); intermembrane lipid transfer (7)
